atrioventricular septal defect
Homo sapiens, Rat Genome Database disease ontology annotations

A congenital heart septal defect characterized by an abnormal or inadequate fusion of the superior and inferior endocardial cushions with the mid portion of the atrial septum and the muscular portion of the ventricular septum, thus allowing extra blood to circulate the lungs.

Identifier: DOID:0050651
Synonyms: Atrioventricular Canal Defect; AVCD; AVC defect; AVSD; ECD; endocardial cushion defect
Parent terms: is a ventricular septal defect; is a atrial heart septal defect
Child terms with annotated genes: atrioventricular septal defect 4 (1); atrioventricular septal defect 5 (1); Partial Atrioventricular Septal Defect, with Heterotaxy Syndrome (1); Atrioventricular Septal Defect and Common Atrioventricular Junction (1); Atrioventricular Septal Defect 3 (1); Atrioventricular Septal Defect 2 (1)
Evidence codes: EXP inferred from experiment; IAGP association of genotype and phenotype; ISO sequence orthology; ISS sequence or structural similarity

Genes annotated directly (23):
- AP4M1 (adaptor related protein complex 4 subunit mu 1): IAGP from ClinVar PMID:24700674
- BMP5 (bone morphogenetic protein 5): IAGP from ClinVar PMID:25741868
- CCN1 (cellular communication network factor 1): ISO PMID:17023674; ISS from MouseDO
- CEP120 (centrosomal protein 120): IAGP from ClinVar PMID:25251415; IAGP from ClinVar PMID:25741868
- CHD7 (chromodomain helicase DNA binding protein 7): IAGP from ClinVar PMID:25741868
- CUL7 (cullin 7): IAGP from ClinVar PMID:25741868
- EHMT1 (euchromatic histone lysine methyltransferase 1): IAGP from ClinVar PMID:25741868
- ELN (elastin): IAGP from ClinVar PMID:28492532
- FOXF1 (forkhead box F1): IAGP from ClinVar PMID:25741868
- GATA4 (GATA binding protein 4): EXP from CTD
- GATA6 (GATA binding protein 6): EXP from CTD
- GJA1 (gap junction protein alpha 1): IAGP from ClinVar PMID:12457340; IAGP from ClinVar PMID:25741868
- HDAC8 (histone deacetylase 8): IAGP from ClinVar PMID:20301283
- NKX2-5 (NK2 homeobox 5): IAGP from ClinVar
- NR1D2 (nuclear receptor subfamily 1 group D member 2): IAGP from ClinVar; ISS from MouseDO
- PTPN11 (protein tyrosine phosphatase non-receptor type 11): IAGP from ClinVar PMID:11704759; IAGP from ClinVar PMID:11992261
- PUF60 (poly(U) binding splicing factor 60): IAGP from ClinVar PMID:18059478
- SETD5 (SET domain containing 5): IAGP from ClinVar PMID:25741868
- SHH (sonic hedgehog signaling molecule): ISO PMID:19538633
- SMARCAL1 (SNF2 related chromatin remodeling annealing helicase 1): IAGP from ClinVar PMID:11799392
- SOX5 (SRY-box transcription factor 5): IAGP from ClinVar PMID:25741868
- TBX5 (T-box transcription factor 5): IAGP from ClinVar PMID:25741868
- TSPEAR (thrombospondin type laminin G domain and EAR repeats): IAGP from ClinVar PMID:24033266

Genes annotated directly: ISS from MouseDO (5):
- BMP4 (bone morphogenetic protein 4)
- DNAH11 (dynein axonemal heavy chain 11)
- GLYR1 (glyoxylate reductase 1 homolog)
- IFT172 (intraflagellar transport 172)
- MKS1 (MKS transition zone complex subunit 1)

Further genes annotated to more specific terms (1):
- CRELD1 (CRELD disulfide isomerase 1)
